Brain expression cluster 42: Choroid plexus - Mitochondria
Homo sapiens, Human Protein Atlas

Genes (295):
ETFDH, IFT54, DSP, TES, AASS, PPIC, PDZK1IP1, FOXN4, CGNL1, ADRA2B, CDC50B, DNASE1L1, TMED9, SFRP5, MAP2K3, NEK8, EHHADH, CDK5RAP2, ODF2, TNFSF13, NDUFA6, CMYA5, ENSG00000284956, KATNAL2, ZZEF1,
TBX4, MT-ND4L, TIMP3, PRMT6, COL4A3, SLC30A1, A4GALT, LAMC3, SLC19A1, PHETA2, ARHGAP18, BMP6, PRAP1, ETNK2, SYNJ2BP, EOGT, FOXC2, CLIC2, CD40, ZSCAN5A, NAALADL1, PCOLCE, TRAM2, PROSER2, TNFSF12-TNFSF13,
ORAI1, KIF7, MT-ATP6, MT-CYB, ABHD14B, NID1, GPAT2, KCNJ8, CTAGE8, KIRREL1, TAF8, SLC20A2, BMX, ACOT11, APOL1, PLEKHG4B, SYDE1, CPT1A, PSKH1, GPR157, CES2, MT-ND6, NTF4, JAK1, CDK2,
DLST, NECTIN2, OCLN, MARVELD2, PPRC1, SLC25A39, B3GALNT2, RAMP2, ITGA10, SLC24A4, H6PD, INPP5K, HVCN1, FRAT2, PRSS48, DGLUCY, OLFML1, TUBAL3, C1QTNF1, SERINC4, SLC5A6, PAQR5, CCDC93, SLC16A6, TM4SF1,
FKBP2, SLC23A2, OTX2, RPGR, IGFBP4, SLC12A4, CCL14, PGCKA1, IL24, SPINK2, CCDC9B, PBX2, ENSG00000289715, MTMR14, CFH, RIPOR3, TCEAL4, ALDH4A1, PM20D1, SLPI, ARR3, BCAT2, AGBL5, ADAMTS7, ITIH5,
ARHGEF5, MSMP, CALD1, PDLIM1, TNFRSF10D, PLA1A, PTBP1, ARHGEF35, GALNT10, GPRC5A, NET1, MT-CO2, CCND1, RIPK1, CLDN5, ACADM, SDF4, LAMB2, SMO, OR2A7, VEGFA, TBX18, ZNF76, KRTAP4-16, ANKHD1-EIF4EBP3,
HBA1, ACVR1, AIFM3, SLCO2A1, HYAL1, IHO1, STING1, CTAGE4, EPHB4, TMEM109, PHACTR2, H3C12, CHST11, NXN, ITGB5, PRADC1, SINHCAF, HBB, RBMS3, HSD17B14, VCL, VGLL3, TMOD4, PLEKHA7, PRODH,
MT-ND4, LEPROT, BBS9, DELE1, THAP7, CYP4B1, NBEAL2, EPHA2, TMEM132C, CARD8, OR2A42, TGFBR2, SIX1, IL2RG, IKBKB, EPAS1, COBLL1, PLEKHH2, LCN2, TTLL6, BHMT2, DHX16, ZDHHC7, PLA2G5, CHMP4C,
SMIM3, ERCC6, MT-CO3, ECI1, CCN2, SLC46A3, RHOD, SLC41A1, MAP3K1, NFE2, LSR, MPZL2, TSPAN4, LMCD1, MT-ATP8, CATSPER3, EPHX1, NXNL1, DMRTA1, FAM151A, TAGLN, PPARA, BCAM, TMEM86A, PRKD2,
MYH11, WIPI1, BAIAP2L1, EIF3A, WDR31, TAF15, PERP, MT-ND1, TEAD2, BCL2L1, SMAD6, MT-ND5, MYOCD, EYA1, SH3KBP1, TFCP2L1, ACADVL, CCDC102A, SRSF5, SLC16A5, SLC12A7, MYL9, SLFN13, EPB41L4A, IL33R,
MMP24OS, CAVIN3, ESRRB, ASCC2, FOXL1, IGF1R, SLC35D1, SYNE2, PAWR, MROH7, MT-ND2, H2AC11, ALDH3B1, LRIT1, ENSG00000288796, HBA2, HSPG2, ANKK1, H3C2, TGM2, SMOC2, MT-ND3, ERICH1, PRR13, TXNDC11,
GMPPB, MT-CO1, ENSG00000257390, UACA, KDR, LOXL4, E2F4, NUDT19, HDAC7, IFI27L1, OLFML2A, IGFBP6, POLR3D, EGFL8, ENSG00000251537, NUBP2, CCDC51, EPHA8, AKR7A3, NLRX1
